Organism: Homo sapiens
Source: GeneSigDB
Tissue: Pancreas
Study organism: Human
Platform: affy_U133A
Source paper: PMID 15791284, Table11

Genes (16):
- VAMP8 (vesicle associated membrane protein 8)
- SERPINA3 (serpin family A member 3)
- LEFTY1 (left-right determination factor 1)
- STEAP3 (STEAP3 metalloreductase)
- RPS19 (ribosomal protein S19)
- BTN3A3 (butyrophilin subfamily 3 member A3)
- CP (ceruloplasmin)
- CPB1 (carboxypeptidase B1)
- CELA2B (chymotrypsin like elastase 2B)
- CALML5 (calmodulin like 5)
- C4BPA (complement component 4 binding protein alpha)
- LTF (lactotransferrin)
- REG1B (regenerating family member 1 beta)
- TMEM140 (transmembrane protein 140)
- FGA (fibrinogen alpha chain)
- REG3A (regenerating family member 3 alpha)

Signature: Pancreas_Fukushima05_20genes_AcinarTissue
Table 1. Genes overexpressed in acinar tissue adjacent to infiltrating pancreatic cancer a The results were confirmed by quantitative RT-PCR. CP-P: parenchyma adjacent to chronic pancreatitis; NP-P: parenchyma from normal pancreas; PC: pancreatic cancer.
